GO term: cellular response to ammonium ion
Species: Mus musculus
Database: Gene Ontology annotations
Description: Any process that results in a change in state or activity of a cell (in terms of movement, secretion, enzyme production, gene expression, etc.) as a result of an ammonium stimulus.
Identifier: GO:0071242
Synonyms: cellular response to ammonia
Parent terms: is a response to ammonium ion; is a cellular response to nitrogen compound
Aspect: biological process
Evidence codes: IDA direct assay; IEA electronic annotation; IMP mutant phenotype; ISO sequence orthology

Genes annotated directly (5):
- Ass1 (argininosuccinate synthetase 1): involved in, IEA
- Gria1 (glutamate receptor, ionotropic, AMPA1 (alpha 1)): acts upstream of or within, IDA PMID:24412196
- Cps1 (carbamoyl-phosphate synthetase 1): involved in, IEA; ISO
- Kcnq3 (potassium voltage-gated channel, subfamily Q, member 3): involved in, ISO
- Slc1a1 (solute carrier family 1 (neuronal/epithelial high affinity glutamate transporter, system Xag), member 1): acts upstream of or within, IDA PMID:24412196; IMP PMID:24412196
